Curated Gene Ontology annotations of one organism
Evidence codes: ISS sequence or structural similarity

mitochondrial inner membrane (cellular component, GO:0005743)
- MT-CYB (Cytochrome b): located in, ISS

Organism: Chaetodipus fallax
